# Paraspeckles

Organism: Homo sapiens
Source: Harmonizome dataset COMPARTMENTS Curated Protein Localization Evidence Scores 2025
Set type: cellular component
Association: protein-cellular component associations by integrating evidence from manual literature curation
Measurement: association by literature curation

Discrete subnuclear bodies in the interchromatin nucleoplasmic space, often located adjacent to nuclear specks. 10-20 paraspeckles are typically found in human cell nuclei. (Gene Ontology, GO_0042382)

Genes (9):
BCL6, PSPC1, NONO, NUDT21, CPSF6, ALKBH5, SFPQ, BCL11A, HNRNPM

Link: http://amigo.geneontology.org/amigo/term/GO:0042382
